Organism: Homo sapiens
Source: DisGeNET, all sources
Class: Anatomical Abnormality

Score 0.3 or more (5):
- DHPS (deoxyhypusine synthase)
- DYNC1I2 (dynein cytoplasmic 1 intermediate chain 2)
- TMEM94 (transmembrane protein 94)
- STAG2 (STAG2 cohesin complex component)
- ZMIZ1 (zinc finger MIZ-type containing 1)

Score 0.1 to 0.3 (1):
- PGAP3 (post-GPI attachment to proteins phospholipase 3)

Disease: Abnormality of head or neck
UMLS: C4021817
